GO term: lactose biosynthetic process
Species: Mus musculus
Database: Gene Ontology annotations
Description: The chemical reactions and pathways resulting in the formation of lactose, the disaccharide galactopyranosyl-glucose.
Identifier: GO:0005989
Synonyms: lactose anabolism; lactose biosynthesis; lactose formation; lactose synthesis
Parent terms: is a lactose metabolic process; is a disaccharide biosynthetic process
Aspect: biological process
Evidence codes: IEA electronic annotation; IMP mutant phenotype

Genes annotated directly (2):
- B4galt1 (UDP-Gal:betaGlcNAc beta 1,4- galactosyltransferase, polypeptide 1): acts upstream of or within, IMP (occurs in mammary gland milk) PMID:9155011 | involved in, IMP PMID:9155011
- Lalba (lactalbumin, alpha): involved in, IMP PMID:8022817; IEA
